cerebellar Purkinje cell layer development
Rattus norvegicus, Gene Ontology annotations

The process whose specific outcome is the progression of the cerebellar Purkinje cell layer over time, from its formation to the mature structure. The Purkinje cell layer lies just underneath the molecular layer of the cerebellar cortex. It contains the neuronal cell bodies of the Purkinje cells that are arranged side by side in a single layer. Candelabrum interneurons are vertically oriented between the Purkinje cells. Purkinje neurons are inhibitory and provide the output of the cerebellar cortex through axons that project into the white matter. Extensive dendritic trees from the Purkinje cells extend upward in a single plane into the molecular layer where they synapse with parallel fibers of granule cells.

Identifier: GO:0021680
Parent terms: is a animal gross anatomical part developmental process; part of cerebellar cortex development
Child terms with annotated genes: cerebellar Purkinje cell layer maturation (2); cerebellar Purkinje cell layer morphogenesis (25)
Aspect: biological process
Evidence codes: IEA electronic annotation; ISO sequence orthology; ISS sequence or structural similarity

Genes annotated directly (6):
- Faim2 (Fas apoptotic inhibitory molecule 2): involved in, ISS; IEA; ISO
- Hspa5 (heat shock protein family A (Hsp70) member 5): involved in, ISO
- Sez6 (seizure related 6 homolog): acts upstream of or within, ISO | involved in, IEA
- Sez6l (seizure related 6 homolog like): acts upstream of or within, ISO | involved in, IEA
- Sez6l2 (seizure related 6 homolog like 2): acts upstream of or within, ISO | involved in, IEA
- Uqcrq (ubiquinol-cytochrome c reductase, complex III subunit VII): involved in, IEA; ISO

Genes annotated directly: acts upstream of or within, ISO (9):
Aars1, Agtpbp1, Atg7, B4galt2, Cacna1a, Klhl1, Myh10, Naglu, Nfix

Further genes annotated to more specific terms (24):
- Ldb1 (LIM domain binding 1)
- Atp2b2 (ATPase plasma membrane Ca2+ transporting 2)
- Slc25a46 (solute carrier family 25, member 46)
- Coq8b (coenzyme Q8B)
- Dll1 (delta like canonical Notch ligand 1)
- Whrn (whirlin)
- Gba1 (glucosylceramidase beta 1)
- Arcn1 (archain 1 coat protein complex I subunit delta)
- Foxp2 (forkhead box P2)
- Skor2 (SKI family transcriptional corepressor 2)
- Herc1 (HECT and RLD domain containing E3 ubiquitin protein ligase family member 1)
- Lhx1 (LIM homeobox 1)
- Atp7a (ATPase copper transporting alpha)
- Atxn2 (ataxin 2)
- Cend1 (cell cycle exit and neuronal differentiation 1)
- Top2a (DNA topoisomerase II alpha)
- Lhx5 (LIM homeobox 5)
- Rora (RAR-related orphan receptor A)
- Kif14 (kinesin family member 14)
- Ttc21b (tetratricopeptide repeat domain 21B)
- Ttll1 (TTL family tubulin polyglutamylase complex subunit L1)
- Psap (prosaposin)
- Cntnap2 (contactin associated protein 2)
- Rere (arginine-glutamic acid dipeptide repeats)
